GO term: chemical homeostasis
Species: Homo sapiens
Database: Gene Ontology annotations
Description: Any biological process involved in the maintenance of an internal steady state of a chemical.
Identifier: GO:0048878
Parent terms: is a homeostatic process
Child terms with annotated genes: carbohydrate homeostasis (198); monoatomic ion homeostasis (474); intracellular chemical homeostasis (569); lipid homeostasis (189); inorganic ion homeostasis (402); multicellular organismal-level chemical homeostasis (66)
Aspect: biological process
Further genes annotated only to more specific terms: 880
Evidence codes: IEA electronic annotation

Genes annotated directly (3):
- ADCY8 (adenylate cyclase 8): involved in, IEA
- C1QTNF3 (C1q and TNF related 3): involved in, IEA
- G6PC1 (glucose-6-phosphatase catalytic subunit 1): involved in, IEA
